Compound: 5-Nitroindazole
Species: Homo sapiens
Database: DSigDB
Evidence: PubChem bioassay activity

Targets (2):
- DRD1 (dopamine receptor D1)
- HTR5A (5-hydroxytryptamine receptor 5A)
